Organism: Homo sapiens
Source: miEAA, miRTarBase mature

microRNAs (31):
hsa-miR-5007-5p, hsa-miR-4284, hsa-miR-8057, hsa-miR-1307-3p, hsa-miR-760, hsa-miR-149-5p, hsa-miR-548s, hsa-miR-4716-5p, hsa-miR-664a-5p, hsa-miR-1281, hsa-miR-3925-5p, hsa-miR-6778-3p, hsa-miR-3064-5p, hsa-miR-4701-5p, hsa-miR-4794, hsa-miR-3123, hsa-miR-4781-3p, hsa-miR-6822-3p, hsa-miR-1304-3p, hsa-miR-6832-5p, hsa-miR-6741-3p, hsa-miR-588, hsa-miR-6890-3p, hsa-miR-3154, hsa-miR-6770-5p,
hsa-miR-3187-3p, hsa-miR-6504-5p, hsa-miR-4435, hsa-miR-4772-3p, hsa-miR-4638-5p, hsa-miR-936

microRNA set: TRMT10B
